oxidoreductase activity, acting on single donors with incorporation of molecular oxygen
Candida parapsilosis CDC317, Gene Ontology annotations

Catalysis of an oxidation-reduction (redox) reaction in which hydrogen or electrons are transferred from one donor, and molecular oxygen is incorporated into a donor.

Identifier: GO:0016701
Parent terms: is a oxidoreductase activity
Child terms with annotated genes: oxidoreductase activity, acting on single donors with incorporation of molecular oxygen, incorporation of two atoms of oxygen (4); oxidoreductase activity, acting on single donors with incorporation of molecular oxygen, incorporation of one atom of oxygen (internal monooxygenases or internal mixed function oxidases) (1); inositol oxygenase activity (1)
Aspect: molecular function
Evidence codes: IEA electronic annotation

Genes annotated directly (1):
- CPAR2_300350 (uncharacterized protein): enables, IEA

Further genes annotated to more specific terms (6):
CPAR2_104630 CPAR2_502150 CPAR2_209190 CDG1 HDX1 CPAR2_703310
